# intellectual developmental disorder with short stature and variable skeletal anomalies

Organism: Homo sapiens
Source: GenCC gene-disease validity submissions

Genes (1):
- WIPI2 (WD repeat domain, phosphoinositide interacting 2): limited (autosomal recessive, Ambry Genetics); limited (autosomal recessive, Labcorp Genetics (formerly Invitae)) PMID:30237576 PMID:30968111; moderate (autosomal recessive, G2P) PMID:30968111 PMID:34557665; strong (autosomal recessive, PanelApp Australia) PMID:30968111 PMID:34557665; 1 more

Identifier: MONDO:0032759
